microRNA set: myosin filament assembly (GO:0031034)
Species: Mus musculus
Database: miEAA, GO Annotations indirect mature

microRNAs (2):
- mmu-miR-15a-5p
- mmu-miR-17-5p
